GO term: establishment of endothelial blood-brain barrier
Species: Rattus norvegicus
Database: Gene Ontology annotations
Description: Establishment of the endothelial barrier between the blood and the brain. The endothelial cells in the brain capillaries are packed tightly together preventing the passage of most molecules from the blood into the brain. Only lipid soluble molecules or those that are actively transported can pass through the blood-brain barrier.
Identifier: GO:0014045
Synonyms: establishment of endothelial BBB; establishment of endothelial blood/brain barrier
Parent terms: is a establishment of blood-brain barrier; is a establishment of endothelial barrier
Aspect: biological process
Evidence codes: IEA electronic annotation; IEP expression pattern; IMP mutant phenotype; ISO sequence orthology

Genes annotated directly (3):
- Abcb1b (ATP-binding cassette, sub-family B member 1B): involved in, IMP PMID:16850390
- Cldn3 (claudin 3): involved in, IEA; ISO
- Foxp3 (forkhead box P3): involved in, IEP PMID:31027862
